Organism: Homo sapiens
Source: Harmonizome dataset CTD Gene-Chemical Interactions
Set type: chemical
Association: gene-chemical associations by manual literature curation
Measurement: association by literature curation

Genes (217):
ABCB1 ABCC1 ABLIM1 ACO1 ACOT2 ACSL1 ACSL3 ADGRG1 AHCYL1 AKAP12 AKT1 ALCAM ALDH3A1 AOX1 APEH APEX1 APOBEC3C ASAH1 ATP1A1 ATRX AVPI1 BACE2 BAD BAMBI BAX
BCL2 BCL2L1 BIN3 BIRC2 BIRC5 CADPS2 CASP3 CASP7 CASP8 CASP9 CCL2 CD59 CD9 CDA CDK2 CDKN1B CEP57 CHIC2 CKMT1B CLGN COCH COL4A2 COL9A3 COX17 CPS1
CTDSPL CTNNA1 CXCL5 CXCL8 CYCS CYP1A2 DCT DDIT4 DDR1 DKK3 DMD DRAP1 DSE DUSP4 EGF EGR1 EIF5B ELK3 EMP2 ERBB3 ERVFRD-1 F2R FAM171A1 FAN1 FANCD2
FANCI FAS FASLG FAT1 FBL FDFT1 FGF2 FHL1 FIS1 FOS FYN G0S2 GAGE7 GPSM2 GSTM4 GSTP1 H2AX HCLS1 HDAC9 HEY1 HHEX HMG20B HMGA1 HMGA2 ICMT
ID4 IL18 IL1B IL6 IL6R IMPA2 JMJD1C KANK1 KAZN KIF23 KYAT3 L1CAM LGALS3 LIMCH1 LITAF LMNA LTBP2 MAGEA12 MAGEA6 MAGOH MAP2K1 MAP2K2 MAP7 MAPK1 MAPK14
MAPK3 MAPK8 MATN2 MBP MDK MDM2 MGMT MME MOK MT1E MX1 MYLIP MYO10 NEDD9 NFYA NIBAN1 NMT2 NQO1 NRIP1 PARP1 PBK PDS5A PDXK PIR PKIA
PLAU PLP1 PMEL PMP22 POR PRKCD PRKCZ PRRC2C PTGS2 RAB17 RAB20 RAD51 RAD51C RASSF1 RB1 RFC3 RUNX3 S100A10 S100A11 S100A4 SAT1 SCG5 SERPINB2 SERPINE1 SH3BP5
SLC16A6 SLC1A1 SLC27A3 SMPDL3A SOD2 SORBS1 SORT1 SRGN SRSF1 ST7 STC2 SYBU TDRD3 TENT5A TERT TFAP2A TFF3 TFPI TFPI2 TGDS TGFB1 TGFBI TGM2 TK1 TMEM156
TMEM97 TNFSF10 TP53 TPD52 TRIB2 TRIM2 TXNRD1 TYMP UBL3 UCHL1 WIPI1 WNT5A WTAP XDH XIAP XPA ZNF281

Gene list: Mitomycin
Link: http://ctdbase.org/detail.go?type=chem&acc=D016685
